# UGGGAGA

Organism: Homo sapiens
Source: miEAA, miRBase Seed family mature

microRNAs (3):
hsa-miR-30c-1-3p hsa-miR-30c-2-3p hsa-miR-6788-5p
